Transcription factor: KLF5 (KLF transcription factor 5)
Species: Homo sapiens
Database: TFLink, small-scale evidence

Targets (13):
- BIRC5 (baculoviral IAP repeat containing 5): chromatin immunoprecipitation assay, electrophoretic mobility shift assay, inferred by curator [GTRD, HTRI, ReMap, TRRUST]; PMID 29126285, 16595680, 27924024, 29087512, 22900683
- CCNB1 (cyclin B1): chromatin immunoprecipitation assay, inferred by curator [GTRD, ReMap, TRRUST]; PMID 29126285, 29087512, 21951574, 27924024
- CCND1 (cyclin D1): chromatin immunoprecipitation assay, inferred by curator [GTRD, ReMap, TRRUST]; PMID 29087512, 29126285, 27924024, 19189969
- CDKN2B (cyclin dependent kinase inhibitor 2B): chromatin immunoprecipitation assay, inferred by curator [GTRD, ReMap, TRRUST]; PMID 29087512, 29126285, 27924024, 19419955
- CXCR4 (C-X-C motif chemokine receptor 4): chromatin immunoprecipitation assay, inferred by curator [GTRD, TRRUST]; PMID 19460858, 29087512, 27924024
- FASN (fatty acid synthase): chromatin immunoprecipitation assay, inferred by curator [GTRD, ReMap, TRRUST]; PMID 29087512, 29126285, 27924024, 18774944
- FGFBP1 (fibroblast growth factor binding protein 1): chromatin immunoprecipitation assay, inferred by curator [GTRD, TRRUST]; PMID 27924024, 29087512, 20484041, 22632819
- FOXO1 (forkhead box O1): chromatin immunoprecipitation assay, inferred by curator [GTRD, TRRUST]; PMID 21487104, 29087512, 27924024
- HIF1A (hypoxia inducible factor 1 subunit alpha): chromatin immunoprecipitation assay, inferred by curator [GTRD, ReMap, TRRUST]; PMID 23880760, 29087512, 29126285, 27924024
- ITGB2 (integrin subunit beta 2): chromatin immunoprecipitation assay, inferred by curator [GTRD, TRRUST]; PMID 27924024, 29087512, 22632819
- MMP9 (matrix metallopeptidase 9): chromatin immunoprecipitation assay, inferred by curator [GTRD, TRRUST]; PMID 29087512, 18617520, 27924024
- MYH11 (myosin heavy chain 11): inferred by curator [TRRUST]; PMID 29087512, 12707992
- NOTCH1 (notch receptor 1): chromatin immunoprecipitation assay, inferred by curator [GTRD, ReMap, TRRUST]; PMID 29087512, 29126285, 27924024, 21868761
